GO0019899 enzyme binding
Homo sapiens, miEAA, miRWalk GO mature

microRNAs (247):
hsa-let-7a-5p, hsa-let-7b, hsa-let-7b-5p, hsa-let-7c-5p, hsa-let-7d-5p, hsa-let-7e-5p, hsa-let-7f-5p, hsa-miR-1-3p, hsa-miR-100-5p, hsa-miR-101-3p, hsa-miR-101-5p, hsa-miR-103a-3p, hsa-mir-106a, hsa-mir-106b, hsa-miR-106b-3p, hsa-miR-106b-5p, hsa-miR-107, hsa-miR-10a-5p, hsa-miR-10b-5p, hsa-miR-122-5p, hsa-miR-1226-3p, hsa-miR-1229-3p, hsa-miR-124-3p, hsa-miR-125a-5p, hsa-miR-125b-5p,
hsa-miR-126-3p, hsa-miR-1260b, hsa-miR-1270, hsa-miR-128-3p, hsa-miR-1285-3p, hsa-miR-129-2-3p, hsa-miR-129-5p, hsa-miR-1296-5p, hsa-miR-1301-3p, hsa-miR-130a-3p, hsa-miR-130b-3p, hsa-miR-132-3p, hsa-miR-133a-3p, hsa-miR-133b, hsa-miR-135a-5p, hsa-miR-137-3p, hsa-miR-138-5p, hsa-miR-141-3p, hsa-miR-142-3p, hsa-miR-143-3p, hsa-miR-144-3p, hsa-miR-145-5p, hsa-miR-146a-5p, hsa-miR-148a-3p, hsa-miR-148b-3p,
hsa-miR-149-3p, hsa-miR-149-5p, hsa-miR-150-5p, hsa-miR-151a-3p, hsa-miR-155-5p, hsa-miR-15a-5p, hsa-miR-15b-5p, hsa-miR-16-1-3p, hsa-miR-16-5p, hsa-miR-17-3p, hsa-miR-17-5p, hsa-miR-181a-5p, hsa-miR-181b-5p, hsa-miR-182-5p, hsa-miR-183-5p, hsa-miR-185-5p, hsa-miR-186-5p, hsa-miR-188-5p, hsa-miR-18a-3p, hsa-miR-18a-5p, hsa-miR-18b-5p, hsa-miR-1908-5p, hsa-miR-191-5p, hsa-miR-192-5p, hsa-miR-193a-3p,
hsa-miR-193b-3p, hsa-miR-194-5p, hsa-miR-195-5p, hsa-miR-196a-5p, hsa-miR-197-3p, hsa-miR-199a-3p, hsa-miR-199a-5p, hsa-miR-199b-5p, hsa-miR-19a-3p, hsa-miR-19b-1-5p, hsa-miR-19b-3p, hsa-miR-200a-3p, hsa-miR-200c-3p, hsa-miR-203a-3p, hsa-miR-204-5p, hsa-miR-205-5p, hsa-miR-206, hsa-miR-20a-5p, hsa-miR-20b-5p, hsa-miR-21-5p, hsa-miR-210-3p, hsa-miR-212-3p, hsa-miR-214-3p, hsa-miR-215-5p, hsa-miR-216a-5p,
hsa-miR-217-5p, hsa-miR-218-5p, hsa-miR-22-3p, hsa-miR-221-3p, hsa-miR-222-3p, hsa-miR-224-5p, hsa-miR-23a-3p, hsa-miR-23b-3p, hsa-miR-24-2-5p, hsa-miR-24-3p, hsa-miR-25-3p, hsa-miR-26a-5p, hsa-miR-26b-5p, hsa-miR-27a-3p, hsa-miR-27b-3p, hsa-miR-296-3p, hsa-miR-296-5p, hsa-miR-298, hsa-miR-299-3p, hsa-miR-29a-3p, hsa-miR-29b-3p, hsa-miR-29c-3p, hsa-miR-301a-3p, hsa-miR-301b-3p, hsa-miR-302a-3p,
hsa-miR-302b-3p, hsa-miR-302c-3p, hsa-miR-302d-3p, hsa-miR-30a-3p, hsa-miR-30a-5p, hsa-miR-30b-5p, hsa-miR-30c-2-3p, hsa-miR-30c-5p, hsa-miR-30d-5p, hsa-miR-30e-3p, hsa-miR-30e-5p, hsa-miR-31-3p, hsa-miR-31-5p, hsa-miR-3157-5p, hsa-miR-32-5p, hsa-miR-3200-3p, hsa-miR-320a-3p, hsa-miR-320b, hsa-miR-320c, hsa-miR-324-3p, hsa-miR-324-5p, hsa-miR-326, hsa-miR-328-3p, hsa-miR-330-3p, hsa-miR-331-3p,
hsa-miR-335-5p, hsa-miR-338-3p, hsa-miR-339-5p, hsa-miR-33a-5p, hsa-miR-340-5p, hsa-miR-342-3p, hsa-miR-345-5p, hsa-miR-34a-5p, hsa-miR-34b-3p, hsa-miR-34b-5p, hsa-miR-34c-5p, hsa-miR-361-5p, hsa-miR-362-3p, hsa-miR-363-3p, hsa-miR-365a-3p, hsa-miR-373-3p, hsa-miR-374b-5p, hsa-miR-375-3p, hsa-miR-378a-3p, hsa-miR-378a-5p, hsa-miR-380-5p, hsa-miR-3929, hsa-miR-3934-5p, hsa-miR-421, hsa-miR-423-3p,
hsa-miR-423-5p, hsa-miR-424-5p, hsa-miR-425-3p, hsa-miR-425-5p, hsa-miR-433-3p, hsa-miR-449a, hsa-miR-449b-5p, hsa-miR-451a, hsa-miR-454-3p, hsa-miR-454-5p, hsa-miR-455-3p, hsa-miR-455-5p, hsa-miR-484, hsa-miR-485-5p, hsa-miR-486-5p, hsa-miR-488-3p, hsa-miR-488-5p, hsa-miR-489-3p, hsa-miR-491-5p, hsa-miR-494-3p, hsa-miR-499a-5p, hsa-miR-500a-3p, hsa-miR-500a-5p, hsa-miR-503-5p, hsa-miR-504-5p,
hsa-miR-505-3p, hsa-miR-505-5p, hsa-miR-506-3p, hsa-miR-509-3p, hsa-miR-519a-3p, hsa-miR-519c-3p, hsa-miR-519d-3p, hsa-miR-520b-3p, hsa-miR-522-3p, hsa-miR-532-3p, hsa-miR-532-5p, hsa-miR-542-3p, hsa-miR-542-5p, hsa-miR-559, hsa-miR-589-5p, hsa-miR-590-3p, hsa-miR-605-5p, hsa-miR-608, hsa-miR-612, hsa-miR-615-3p, hsa-miR-620, hsa-miR-624-3p, hsa-miR-633, hsa-miR-652-3p, hsa-miR-671-3p,
hsa-miR-671-5p, hsa-miR-7-5p, hsa-miR-708-5p, hsa-miR-744-5p, hsa-miR-760, hsa-miR-769-3p, hsa-miR-769-5p, hsa-miR-802, hsa-miR-877-3p, hsa-miR-877-5p, hsa-miR-9-5p, hsa-miR-92a-3p, hsa-miR-92b-3p, hsa-miR-93-3p, hsa-miR-93-5p, hsa-miR-935, hsa-miR-941, hsa-miR-96-5p, hsa-miR-98-5p, hsa-miR-99a-5p, hsa-miR-99b-3p, hsa-miR-99b-5p
